GO term: alignment of 3' and 5' splice sites of mRNA
Species: Saccharomyces cerevisiae S288C
Database: Gene Ontology annotations
Description: Recognition of both the 5' and 3'-splice sites and positioning them in the correct alignment with respect to each other so that the second catalytic step of nuclear mRNA splicing can occur.
Identifier: GO:0034403
Synonyms: alignment of 3' and 5' splice sites of nuclear mRNA
Parent terms: is a mRNA 3'-splice site recognition; is a mRNA 5'-splice site recognition; part of generation of catalytic spliceosome for second transesterification step
Aspect: biological process
Evidence codes: IMP mutant phenotype

Genes annotated directly (2):
- SNR7-L (ncRNA): involved in, IMP PMID:9430647
- SNR7-S (ncRNA): involved in, IMP PMID:9430647
